Gilbert Disease (disorder)
Homo sapiens, DisGeNET, all sources

UMLS: C0017551
Class: Disease or Syndrome

Score 0.3 or more (2):
- UGT1A1 (UDP glucuronosyltransferase family 1 member A1)
- UGT1A (UDP glucuronosyltransferase family 1 member A complex locus)

Score 0.1 to 0.3 (9):
UGT1A10, UGT1A8, UGT1A7, UGT1A6, UGT1A4, UGT1A3, UGT1A5, UGT1A9, SLC35A2

Score below 0.1, mostly text-mined (29):
- G6PD (glucose-6-phosphate dehydrogenase)
- UGGT1 (UDP-glucose glycoprotein glucosyltransferase 1)
- HFE (homeostatic iron regulator)
- NAT2 (N-acetyltransferase 2)
- ABO (ABO, alpha 1-3-N-acetylgalactosaminyltransferase and alpha 1-3-galactosyltransferase)
- ACP3 (acid phosphatase 3)
- ABCC2 (ATP binding cassette subfamily C member 2)
- CYP2D7 (cytochrome P450 family 2 subfamily D member 7 (gene/pseudogene))
- CYP2D6 (cytochrome P450 family 2 subfamily D member 6 (gene/pseudogene))
- DPYD (dihydropyrimidine dehydrogenase)
- GPT (glutamic--pyruvic transaminase)
- IBSP (integrin binding sialoprotein)
- IL1B (interleukin 1 beta)
- IL6 (interleukin 6)
- NT5E (5'-nucleotidase ecto)
- PPARA (peroxisome proliferator activated receptor alpha)
- PRKAA1 (protein kinase AMP-activated catalytic subunit alpha 1)
- PRKAA2 (protein kinase AMP-activated catalytic subunit alpha 2)
- PRKAB1 (protein kinase AMP-activated non-catalytic subunit beta 1)
- SELP (selectin P)
- SLC10A2 (solute carrier family 10 member 2)
- UROD (uroporphyrinogen decarboxylase)
- NT5C2 (5'-nucleotidase, cytosolic II)
- NT5C3A (5'-nucleotidase, cytosolic IIIA)
- CNDP2 (carnosine dipeptidase 2)
- CHPT1 (choline phosphotransferase 1)
- ABCG5 (ATP binding cassette subfamily G member 5)
- DHDDS (dehydrodolichyl diphosphate synthase subunit)
- LOC107987479 (cytochrome P450 2D6)
